Rothmund Thomson syndrome
Homo sapiens, Enrichr library Rare Diseases GeneRIF ARCHS4 Predictions

Set type: genes associated with a disease
Resource: https://www.ncbi.nlm.nih.gov/gene/about-generif

Genes (200):
FANCI, HCFC1, ANAPC1, PES1, ORC1, PRMT1, HNRNPL, JPT2, NUP210, TFDP1, MCM2, MKI67, INCENP, WDHD1, DDX54, CCT6A, ARHGAP11A, MCM3, MYBBP1A, PTBP1, SSRP1, KIF4A, KIFC1, SAE1, CDC20,
CKAP5, XPO5, TRIM28, EXO1, NDC1, HNRNPA3, MCM10, LARP1, NCAPD3, IMPDH2, WDR5, RAD54L, POLE, MYBL2, RAN, PPM1G, HDGF, LRRC59, CCT5, MCM7, TOPBP1, RFWD3, ILF3, NCAPH, NSUN2,
RFC3, HNRNPC, UBA2, TOP2A, CAD, DHX37, CCT4, IARS1, GCN1, NCAPD2, PFAS, TICRR, HNRNPM, MDC1, CDC25A, PDCD11, SYNCRIP, SMC1A, LIG1, NOC2L, LMNB2, IPO7, G3BP1, CNOT1, TIMELESS,
CDC45, NCAPG2, NCAPG, CCT3, SERBP1, CDC6, ATAD2, TRAP1, POLD1, NONO, MSH2, STIP1, KPNB1, KHSRP, POLA1, RRM2, ZWINT, NAA50, PRRC2A, CDCA5, XRCC5, HSPA9, RCC1, KIF23, HNRNPU,
TSR1, SMARCC1, SRRT, H2AX, SNRPA, TACC3, DHFR, CCNF, RRP1B, DHX15, IPO4, SLC1A5, TCF3, LRPPRC, NOLC1, ESPL1, EFTUD2, DDX21, RACGAP1, KIF11, NUP205, PRKDC, XRCC6, DDX11, KIF2C,
U2AF2, ETF1, CHAF1A, CHD4, TMPO, TCF19, SRSF1, PRPF8, HASPIN, GART, XPO1, EIF4G1, AHCY, PA2G4, DHX9, MCM5, NOP14, EIF3B, CCT7, RRM1, EEF2, HNRNPA2B1, URB2, SNRPB, HEATR1,
KIF20A, SMC4, IPO5, BUB1B, MTHFD1, NPM1, TPX2, PAICS, HNRNPD, EIF5A, PLK1, HNRNPUL1, PRC1, FOXM1, HSPD1, GATAD2A, SF3B3, CSE1L, PCNA, NUP153, SHMT2, SPAG5, NUP188, PLK4, SNRNP200,
SUPT16H, LMNB1, BUB1, ATAD3A, FEN1, ALYREF, YBX1, MCM4, KIF22, PRPF19, NEMP1, E2F1, SMPD4, CCNA2, HNRNPAB, VARS1, TK1, RCC2, CTPS1, DTL, PKMYT1, TCOF1, HNRNPF, UNG, PARP1
